# short-chain fatty acyl-CoA dehydrogenase activity

Organism: Aspergillus nidulans FGSC A4
Source: Gene Ontology annotations
Aspect: molecular function
Evidence codes: IBA biological aspect of ancestor; IEA electronic annotation; IMP mutant phenotype; ISA sequence alignment

Catalysis of the reaction: a short-chain 2,3-saturated fatty acyl-CoA + H+ + oxidized [electron-transfer flavoprotein] = a short-chain (2E)-enoyl-CoA + reduced [electron-transfer flavoprotein]. A short-chain fatty acid has an aliphatic tail containing fewer than 6 carbons.

Genes annotated directly (4):
- ANIA_00824 (protein scdA): enables, IMP PMID:17656140; IBA; IEA; ISA PMID:15554960
- ANIA_03880 (acyl-CoA dehydrogenase family protein): enables, IBA
- ANIA_04688 (protein ivdA): enables, IEA
- ANIA_09162 (acyl-CoA dehydrogenase family protein): enables, IBA

Further genes annotated to more specific terms (1):
- ANIA_03239 (thermophilic desulfurizing enzyme family protein)

Identifier: GO:0016937
Synonyms: short-chain acyl CoA dehydrogenase; short-chain-acyl-CoA dehydrogenase activity
Parent terms: is a acyl-CoA dehydrogenase activity
Child terms with annotated genes: short-chain 2-methyl fatty acyl-CoA dehydrogenase activity (1); 3-methylbutanoyl-CoA dehydrogenase activity (2)
